# Autoimmune thyroiditis

Organism: Homo sapiens
Source: Enrichr library DisGeNET
Set type: genes associated with a disease
Resource: https://www.disgenet.org

Genes (59):
- ACP1 (acid phosphatase 1)
- AFP (alpha fetoprotein)
- AIRE (autoimmune regulator)
- ATN1 (atrophin 1)
- BRAF (B-Raf proto-oncogene, serine/threonine kinase)
- CCDC6 (coiled-coil domain containing 6)
- CCL2 (C-C motif chemokine ligand 2)
- CCR5 (C-C motif chemokine receptor 5)
- CTLA4 (cytotoxic T-lymphocyte associated protein 4)
- CXCL10 (C-X-C motif chemokine ligand 10)
- ERBB2 (erb-b2 receptor tyrosine kinase 2)
- F9 (coagulation factor IX)
- FCRL3 (Fc receptor like 3)
- FLNB (filamin B)
- FLT3LG (fms related receptor tyrosine kinase 3 ligand)
- FOXP3 (forkhead box P3)
- GJA1 (gap junction protein alpha 1)
- GJB1 (gap junction protein beta 1)
- GJB2 (gap junction protein beta 2)
- HLA-A (major histocompatibility complex, class I, A)
- HLA-B (major histocompatibility complex, class I, B)
- HLA-C (major histocompatibility complex, class I, C)
- HLA-DQB1 (major histocompatibility complex, class II, DQ beta 1)
- HLA-DRB1 (major histocompatibility complex, class II, DR beta 1)
- HLA-DRB4 (major histocompatibility complex, class II, DR beta 4)
- HT (Hashimoto thyroiditis)
- ICAM1 (intercellular adhesion molecule 1)
- IFNG (interferon gamma)
- IL1A (interleukin 1 alpha)
- IL1B (interleukin 1 beta)
- IL2RA (interleukin 2 receptor subunit alpha)
- IL4 (interleukin 4)
- IL6 (interleukin 6)
- INS (insulin)
- ISG20 (interferon stimulated exonuclease gene 20)
- ITGAL (integrin subunit alpha L)
- ITGB2 (integrin subunit beta 2)
- MT-CO2 (mitochondrially encoded cytochrome c oxidase II)
- NCOA4 (nuclear receptor coactivator 4)
- PIK3CA (phosphatidylinositol-4,5-bisphosphate 3-kinase catalytic subunit alpha)
- PIK3CB (phosphatidylinositol-4,5-bisphosphate 3-kinase catalytic subunit beta)
- PIK3CD (phosphatidylinositol-4,5-bisphosphate 3-kinase catalytic subunit delta)
- PIK3CG (phosphatidylinositol-4,5-bisphosphate 3-kinase catalytic subunit gamma)
- PTCH1 (patched 1)
- PTGS2 (prostaglandin-endoperoxide synthase 2)
- PTPN22 (protein tyrosine phosphatase non-receptor type 22)
- RET (ret proto-oncogene)
- TAS2R38 (taste 2 receptor member 38)
- TERT (telomerase reverse transcriptase)
- TG (thyroglobulin)
- TLR3 (toll like receptor 3)
- TNF (tumor necrosis factor)
- TNFRSF25 (TNF receptor superfamily member 25)
- TPO (thyroid peroxidase)
- TRBV20OR9-2 (T cell receptor beta variable 20/OR9-2 (non-functional))
- TSHB (thyroid stimulating hormone subunit beta)
- TSHR (thyroid stimulating hormone receptor)
- WDR11 (WD repeat domain 11)
- ZFAT (zinc finger and AT-hook domain containing)
